# sp3

Organism: Homo sapiens
Source: Harmonizome dataset GeneRIF Biological Term Annotations
Set type: biological term
Association: gene-biological term associations from literature-supported statements describing functions of genes
Measurement: association by literature curation

Sp3 transcription factor. This gene belongs to a family of Sp1 related genes that encode transcription factors that regulate transcription by binding to consensus GC- and GT-box regulatory elements in target genes. This protein contains a zinc finger DNA-binding domain and several transactivation domains, and has been reported to function as a bifunctional transcription factor that either stimulates or represses the transcription of numerous genes. Transcript variants encoding different isoforms have been described for this gene, and one has been reported to initiate translation from a non-AUG (AUA) start codon. Additional isoforms, resulting from the use of alternate downstream translation initiation sites, have also been noted. A related pseudogene has been identified on chromosome 13. [provided by RefSeq, Feb 2010] (NCBI Entrez Gene Database, 6670)

Genes (98):
ABCB1, ABCG2, ADGRE5, AFAP1L1, ALOX15B, ALOX5, APOBEC3G, ASNS, BPI, CADM1, CDKN1A, CENPH, CENPW, CETP, CGB5, CNMD, COL1A1, COL2A1, CYB5A, CYP24A1, DNASE2, DNMT3A, DPYD, EGR1, EIF2AK2,
EPHX1, ESR1, FLT4, FOXP3, GATA6, GIPR, HAS1, HAS2, HDAC2, HNF4A, HSD11B2, HSD17B2, IER3IP1, IFNG, IGFBP4, ITGA6, ITGB8, JUN, KDR, KLF4, LPL, LTC4S, MAPK1, MAPK14, MIR27A,
MMP2, MYH7, NFKB1, NFYA, NOS3, NOTCH1, NR5A1, NRGN, OCLN, PARP1, PDPN, POLR2A, PRDM1, PRKDC, PTGES, RARB, RELA, RUNX1, RXRA, SLC9A2, SLC9A3, SMARCA4, SOD3, SOX18, SP1,
SP3, SP4, SPI1, STAT3, TERT, TFAP2C, TFF1, TFF2, TFRC, TGFB1, TGFBI, TGFBR2, THBD, TMPRSS4, TNF, TNIP1, TWIST1, WFS1, XYLT1, YY1, ZBTB10, ZBTB7B, ZNF148
